Organism: Mus musculus
Source: Alliance of Genome Resources disease annotations
Evidence codes: IEA electronic annotation

Associated genes (1):
- Gata6 (GATA binding protein 6): implicated via orthology, IEA based on GATA6 (Hsa)

Disease: atrial heart septal defect 9
An atrial heart septal defect that has material basis in heterozygous mutation in the GATA6 gene on chromosome 18q11.
Identifier: DOID:0110114
Synonyms: ASD9; atrial septal defect 9
Parent terms: is a autosomal dominant disease; is a atrial heart septal defect
